Organism: Homo sapiens
Source: Rat Genome Database disease ontology annotations
Evidence codes: EXP inferred from experiment; IAGP association of genotype and phenotype; ISO sequence orthology; ISS sequence or structural similarity

Genes annotated directly (44):
- TP63 (tumor protein p63): IAGP from ClinVar PMID:16691622
- TMEM67 (transmembrane protein 67): IAGP from ClinVar PMID:18414213
- WNT10B (Wnt family member 10B): IAGP from ClinVar PMID:25741868
- CC2D2A (coiled-coil and C2 domain containing 2A): IAGP from ClinVar PMID:19466712
- IFT88 (intraflagellar transport 88): EXP from CTD PMID:12701101
- MIPOL1: EXP from CTD PMID:11954550
- LTBP1 (latent transforming growth factor beta binding protein 1): IAGP from ClinVar PMID:25741868
- IFT57 (intraflagellar transport 57): IAGP from ClinVar PMID:25741868
- CHAT (choline O-acetyltransferase): IAGP from ClinVar PMID:25741868
- IFT80 (intraflagellar transport 80): EXP from CTD PMID:17468754
- TLK2 (tousled like kinase 2): IAGP from ClinVar PMID:25741868
- ERCC2 (ERCC excision repair 2, TFIIH core complex helicase subunit): IAGP from ClinVar PMID:25741868
- GREB1L (GREB1 like retinoic acid receptor coactivator): IAGP from ClinVar PMID:25741868
- GLI3 (GLI family zinc finger 3): EXP from CTD PMID:17688467; IAGP from ClinVar; IAGP PMID:25267529; 5 more
- CCND2 (cyclin D2): IAGP from ClinVar; IAGP from ClinVar PMID:25741868
- CIBAR1 (CBY1 interacting BAR domain containing 1): ISS from MouseDO
- DEPDC5 (DEP domain containing 5, GATOR1 subcomplex subunit): IAGP from ClinVar PMID:25741868
- WDR35 (WD repeat domain 35): IAGP from ClinVar PMID:25741868
- KIAA0586 (KIAA0586): EXP from CTD PMID:15554946
- MKS1 (MKS transition zone complex subunit 1): IAGP from ClinVar PMID:24886560
- ZBTB16 (zinc finger and BTB domain containing 16): ISO PMID:19191224
- GBA1 (glucosylceramidase beta 1): IAGP from ClinVar PMID:10079102
- BBS2 (Bardet-Biedl syndrome 2): IAGP from ClinVar PMID:11285252
- IFT54 (intraflagellar transport 54): IAGP from ClinVar PMID:25741868
- SETD5 (SET domain containing 5): IAGP from ClinVar PMID:25741868
- PTEN (phosphatase and tensin homolog): EXP from CTD PMID:17427195
- DYNC2H1 (dynein cytoplasmic 2 heavy chain 1): IAGP from ClinVar PMID:19361615; IAGP from ClinVar PMID:25741868
- CREBBP (CREB binding lysine acetyltransferase): IAGP from ClinVar PMID:25741868
- RAB23 (RAB23, member RAS oncogene family): IAGP from ClinVar PMID:25741868
- SMAD6 (SMAD family member 6): IAGP from ClinVar; IAGP from ClinVar PMID:28492532
- PRKACA (protein kinase cAMP-activated catalytic subunit alpha): IAGP from ClinVar PMID:25741868
- KMT2A (lysine methyltransferase 2A): IAGP from ClinVar PMID:22795537
- HOXD13 (homeobox D13): IAGP from ClinVar PMID:22233338; ISO PMID:17266131
- TUBD1 (tubulin delta 1): IAGP from ClinVar PMID:25741868
- DYNC2LI1 (dynein cytoplasmic 2 light intermediate chain 1): IAGP from ClinVar PMID:26077881
- KIF3A (kinesin family member 3A): EXP from CTD PMID:17698054
- ARMC9 (armadillo repeat containing 9): IAGP from ClinVar PMID:17576681
- ALX4 (ALX homeobox 4): EXP from CTD PMID:9847249
- RHOA (ras homolog family member A): IAGP from ClinVar PMID:25741868
- EVC (EvC ciliary complex subunit 1): IAGP from ClinVar PMID:25741868
- SHH (sonic hedgehog signaling molecule): IAGP PMID:22903933; ISO PMID:10021368; ISO PMID:14597572
- CEP290 (centrosomal protein 290): IAGP from ClinVar PMID:16682970
- NAA15 (N-alpha-acetyltransferase 15, NatA auxiliary subunit): IAGP from ClinVar PMID:25741868
- BRCA2 (BRCA2 DNA repair associated): IAGP from ClinVar PMID:20104584

Genes annotated directly: IAGP from ClinVar (5):
ETV2, PRPS1, TBX1, TMEM17, TSLIG3C

Further genes annotated to more specific terms (87):
TMEM218, AXIN2, IQCE, FBLN1, HYLS1, KIAA0825, CILK1, KIF24, IFT74, XYLT1, KIF7, HMGB1, KIAA0753, GRK2, USP9X, GLI2, DYNC2I2, LOC126806174, EFNB1, SBDS, POMT2, PIK3CA, TRIM59-IFT80, FBN2, EFCAB7,
NEK1, ZEB2, LAMA1, LBR, MKKS, IFT140, PKD2, EP300, CANT1, SMARCAD1, CEP120, DYNC1H1, KRTCAP3, IFT43, AMER1, FGFR3, DYNLT2B, ZIC3, FLVCR1, ATRX, HOXA13, WNT7A, WDR19, PIK3R2, KIF1A,
HDAC2, IFT52, LMBR1, COL2A1, INTU, GLI1, RPGRIP1L, DYNC2I1, BAG3, OGT, SOS1, EVC2, LOC107126288, BBS12, GATAD2B, RAB34, SCN1B, MYCN, AC109446.2, TMEM107, MAP3K20, RAD51, AKT3, MAX, IFT81,
PDE6D, ERF, OFD1, ZNF141, CAMK2B, TTC21B, IFT172, FGF4, BCL11A, FUZ, C2CD3, SLTM

Disease: polydactyly
A physical disorder that is characterized by the presence of more than five fingers per hand or five toes per foot.
Identifier: DOID:1148
Synonyms: hyperdactyly; polydactylia; polydactylias; polydactylies; polydactylism
Parent terms: is a physical disorder; is a Congenital Limb Deformities
Child terms with annotated genes: asphyxiating thoracic dystrophy (46); hydrolethalus syndrome (2); Desbuquois dysplasia (3); Meckel syndrome 4 (2); Meckel syndrome 13 (1); Culler-Jones syndrome (1); holoprosencephaly 9 (5); McKusick-Kaufman syndrome (1); hypoplastic or aplastic tibia with polydactyly (2); syndactyly type 4 (2); CHITAYAT SYNDROME (1); Synpolydactyly 2 (1); Megalencephaly-Polymicrogyria-Polydactyly-Hydrocephalus Syndrome (5); Postaxial Polydactyly (31); Preaxial Polydactyly (14); Brachyphalangy, Polydactyly, and Tibial Aplasia/Hypoplasia (1); Santos Syndrome (1); Crossed Polydactyly, Type I (1); Split-Foot Malformation with Mesoaxial Polydactyly (1); Pallister-Hall syndrome (2)
